# Taf1d

Organism: Mus musculus
Source: miEAA, NPInter mature

microRNAs (13):
mmu-miR-1306-3p, mmu-miR-671-3p, mmu-miR-674-3p, mmu-miR-342-3p, mmu-miR-26b-3p, mmu-miR-26a-5p, mmu-miR-22-3p, mmu-miR-27b-3p, mmu-miR-138-1-3p, mmu-miR-742-3p, mmu-miR-294-3p, mmu-miR-27a-3p, mmu-miR-193a-3p
